Organism: Homo sapiens
Source: Rat Genome Database disease ontology annotations
Evidence codes: EXP inferred from experiment; IAGP association of genotype and phenotype; ISS sequence or structural similarity

Genes annotated directly (1):
- BCOR (BCL6 corepressor): EXP from CTD PMID:17517692; IAGP from ClinVar; IAGP from OMIM; 12 more

Disease: syndromic microphthalmia 2
A syndromic microphthalmia characterized by ocular defects including microphthalmia, microcornea, and congentital cataract; facial dysmorphism including septate nasal cartilage with high nasal bridge; congenital heart defects, most commonly a septal defect; and dental anomalies, most commonly persistent primary teeth and radiculomegaly that has material basis in mutation in the BCL6 corepressor gene on chromosome Xp11.
Identifier: DOID:0111809
Synonyms: ANOP2; cataract-microphthalmia-radiculomegaly-cardiac septal defect syndrome; cataracts, microphthalmia, radiculomegaly and septal heart defects; MAA2; Marashi Gorlin syndrome; MCOPS2
Parent terms: is a X-linked dominant disease; is a syndromic microphthalmia; is a heart septal defect; is a cataract
